Organism: Homo sapiens
Source: Enrichr library CellMarker Augmented 2021
Set type: marker genes of a cell type
Resource: http://biocc.hrbmu.edu.cn/CellMarker/

Genes (152):
NXPH1, GJB1, TUBB3, TMEM97, PLEKHB1, TRAF4, MEST, FERMT1, LGI3, PHACTR3, NAP1L1, MOBP, TNK2, RAB33A, GSN, SHISA4, TMSB4X, TAGLN3, SCD, EIF3L, TUBB, TMSB10, DLL3, MTSS1, LRRN1,
RTN4, NME2, OLIG2, LMF1, NPM1, KCNH8, WSCD1, GPR37L1, RPS2, GRIK2, LRRC75A, RGMB, TMEFF2, EEF2, LPAR1, UGT8, LINC03124, SGK1, RPL13A, AFAP1L2, RGR, SNX1, LIMS2, RPS23, ARL4A,
CDH13, PHLDA1, CLDN11, OPALIN, VIPR2, NME1, PGRMC1, PHLDB1, SOX8, ZEB2, MYT1, GPR37, FDPS, MBP, CSPG4, FGFBP3, MARCKSL1, KLK6, ANGPTL2, ZDHHC9, AMOTL2, CXADR, COX7C, P2RX7, KCNIP3,
NPPA, THY1, PID1, ADAMTS4, SEC14L5, RPS17, RTKN, NEU4, ACTG1, FABP7, GRIA4, HIPK2, DLL1, FXYD6, POLR2F, EBP, OMG, KLRC2, PPP1R14A, APOD, PLPPR1, DAAM2, DHCR24, MAP6D1, ACAT2,
GAP43, LDHB, RACK1, MAP2, BIN1, CDHR1, UQCRB, MIF, EIF3E, HIP1, CDK18, GRIA2, SIRT2, ATCAY, ATP5F1E, LIMA1, MAP1A, RPSA2, TM7SF2, GPR17, DHCR7, ERMN, SHD, MAG, CNP,
SHC4, EPN2, MAL, DPYD, TUBB4A, RAB2A, IFITM10, SNX22, MAML2, ASIC1, EEF1B2, LHFPL3, CRB1, FAU, SERINC5, OLIG1, ZCCHC24, GRM3, PLP1, SLC1A1, TCF12, NACA, FA2H, MICAL1, RPL31,
OPCML, ASPA

Gene list: Oligodendrocyte:Brain
